Organism: Caenorhabditis elegans
Source: WormEnrichr library Anatomic Associations WormBase 2018
Set type: genes associated with an anatomical structure

Genes (12):
daf-2, daf-5, daf-9, eak-3, eak-4, eak-6, eak-7, hsd-1, ncr-1, ncr-2, sdf-9, tat-3

Gene set: XXXL(WBbt:0004581)
